TUSC2
Homo sapiens, miEAA, miRTarBase mature

microRNAs (12):
- hsa-let-7a-5p
- hsa-miR-132-3p
- hsa-miR-197-3p
- hsa-miR-19a-3p
- hsa-miR-373-3p
- hsa-miR-378a-3p
- hsa-miR-378a-5p
- hsa-miR-615-3p
- hsa-miR-7-5p
- hsa-miR-92a-3p
- hsa-miR-93-5p
- hsa-miR-98-5p
